Disease: NR2F2 related multiple congenital anomalies/dysmorphic syndrome
Species: Homo sapiens
Database: GenCC gene-disease validity submissions
Identifier: MONDO:0800458

Genes (1):
- NR2F2 (nuclear receptor subfamily 2 group F member 2): definitive (autosomal dominant, ClinGen) PMID:10215630 PMID:24702954
